Organism: Mus musculus
Source: Alliance of Genome Resources disease annotations
Evidence codes: IEA electronic annotation

Associated genes (1):
- Cacnb4 (calcium channel, voltage-dependent, beta 4 subunit): implicated via orthology, IEA based on CACNB4 (Hsa)

Further genes annotated to more specific terms (16):
- Slc1a5 (solute carrier family 1 (neutral amino acid transporter), member 5)
- Cacna1a (calcium channel, voltage-dependent, P/Q type, alpha 1A subunit)
- Slc1a1 (solute carrier family 1 (neuronal/epithelial high affinity glutamate transporter, system Xag), member 1)
- Kcna2 (potassium voltage-gated channel, shaker-related subfamily, member 2)
- Kcna4 (potassium voltage-gated channel, shaker-related subfamily, member 4)
- Slc1a7 (solute carrier family 1 (glutamate transporter), member 7)
- Scn2a (sodium channel, voltage-gated, type II, alpha)
- Slc1a3 (solute carrier family 1 (glial high affinity glutamate transporter), member 3)
- Kcna6 (potassium voltage-gated channel, shaker-related, subfamily, member 6)
- Kcna7 (potassium voltage-gated channel, shaker-related subfamily, member 7)
- Kcna10 (potassium voltage-gated channel, shaker-related subfamily, member 10)
- Slc1a4 (solute carrier family 1 (glutamate/neutral amino acid transporter), member 4)
- Kcna5 (potassium voltage-gated channel, shaker-related subfamily, member 5)
- Kcna1 (potassium voltage-gated channel, shaker-related subfamily, member 1)
- Slc1a6 (solute carrier family 1 (high affinity aspartate/glutamate transporter), member 6)
- Kcna3 (potassium voltage-gated channel, shaker-related subfamily, member 3)

Disease: episodic ataxia
A hereditary ataxia characterized by sporadic bouts of ataxia with or without continuous muscle movement.
Identifier: DOID:963
Synonyms: hereditary episodic ataxia
Parent terms: is a hereditary ataxia
Child terms with annotated genes: episodic ataxia type 1 (8); episodic ataxia type 2 (1); episodic ataxia type 5 (1); episodic ataxia type 6 (6); episodic ataxia type 9 (1)
